Term: Torrance type platyspondylic dysplasia
Species: Homo sapiens
Database: DISEASES (Jensen lab), knowledge channel; confidence from 1 to 5
Description: An osteochondrodysplasia characterized by decreased ossification of the skull base, disc-like platyspondyly, short thin ribs, hypoplastic pelvis with wide sacrosciatic notches and flat acetabular roof, and short tubular long bones with metaphyseal cupping that has material basis in heterozygous mutation in the COL2A1 gene on chromosome 12q13.11.
Identifier: DOID:0111508
Synonyms: lethal short-limbed platyspondylic dwarfism, Torrance type; lethal skeletal dysplasia; Platyspondylic Chondrodysplasia, Torrance-Luton Type; platyspondylic dysplasia, Torrance-Luton type; Platyspondylic Lethal Skeletal Dysplasia, Torrance Type; Platyspondylic Skeletal Dysplasia, Torrance Type
Parent terms: is a thanatophoric dysplasia

Genes annotated directly (1):
- COL2A1 (collagen type II alpha 1 chain): confidence 5, MedlinePlus
